Organism: Homo sapiens
Source: Enrichr library DepMap CRISPR GeneDependency CellLines 2023
Set type: genes whose CRISPR knockout reduces the fitness of a cancer cell line
Resource: https://depmap.org/

Genes (323):
AQP7, CCNC, VPS54, TRAPPC2L, PTK2, KRABD5, TEAD1, TOX4, LAGE3, UMPS, HNRNPA1, SUPT3H, TMEM242, DICER1, SPAG17, SHC1, LTB4R, SPTLC2, MRPS28, LLPH, MRPS25, SLC39A10, SLC7A5, MRPL24, PDCD5,
RPRD2, NAMPT, TTC7A, PTDSS1, TNPO1, FOXO3B, VPS4B, OR4A5, LAMTOR4, MGAT1, PRPF39, MRPS35, HNRNPA3, PFAS, PCNP, ZFP36L1, ADAT3, SSBP3, ENPP7, AP3M1, PARD3, NAA35, ARMH1, CYC1, GET1,
PTMS, XPR1, COX6B1, SMS, STXBP3, TMEM41B, NDUFS1, RBP3, NME2, YLPM1, CWC25, ARHGAP27, B3GNT2, KGD4, WARS2, MTFMT, EXOC7, THRAP3, FAM25A, LRRC37A2, PDE12, OCM2, ATXN10, KMT5B, RGPD4,
ARF6, GFM1, MRPS17, AHCYL1, TLN1, SDHAF2, TEN1, UFC1, BOLA3, EXOC4, H2AC7, OR1E2, ADAM11, F3, ILK, THAP5, POLR1G, CRK, FAF2, SOX9, AARS2, COXFA4, MEN1, LENG8, CLK2,
DROSHA, PPCS, PRORP, WHAMM, NRDC, NAF1, TAF13, MBTD1, GOLGA6D, TGIF1, ONECUT2, ZNF91, ATP5MG, KAT2A, SPAG5, DPY19L2, JUNB, FAM204A, CNN2, ZC3H13, ENSA, HSP90AA1, EPS8L3, TNFRSF8, DCTN1,
SPATA31A7, SHOC2, NDUFAF4, ANTXRL, KCTD10, ZNF638, C18ORF21, MRPL9, ZFC3H1, ISCA1, SAP130, SVBP, RCOR1, FBXO42, UGCG, NT5C3B, TM2D2, SCNM1, COX8A, CBLL1, PDCL3, ARHGAP29, SPINT1, HSD17B4, MT2A,
PCNX3, LGALS9, DLST, NDUFS2, RIPK3, STARD7, RGP1, LCE1B, RRAGA, MRPL47, EFR3A, SLX4, AMY2A, PPP6C, BAZ1B, ALX3, NDUFA8, SLC4A7, OR6C6, TMSB10, OST4, PYGM, H2BC3, UGP2, KRTCAP2,
CA5A, ATP8B1, LYSMD1, MIOS, UXS1, RPL41, EIF3K, EGFR, GAREM1, PPP6R3, HMGN1, UQCRQ, CTNNA1, HEATR6, HNRNPA1L2, ZRANB2, NFYA, SLC3A2, PDSS1, NFRKB, PEX1, ZNRD2, SNRPA, MYO1H, CDK6,
NDUFA2, CUL2, SLC2A1, TRNAU1AP, OR4D9, PTPN20, SLC7A1, PI4KB, MTRF1L, UTP14A, VTI1B, GLRX5, ARHGEF7, NAA40, ZNF273, MEMO1, MAEA, LENG1, BRCA2, FARS2, HIGD2A, WDR59, SAMD4A, NUTM2A, DRG1,
RRAGC, DYDC1, TRMT10C, RELA, ESCO2, ADH5, PTTG1, NCOA4, GMNN, IDH3A, MARK2, TM2D1, GZMH, SINHCAF, RCC1L, IMMT, C1D, HCN2, SCAF1, FOSL1, SOWAHC, NDUFV1, ITGB1, TUBB4B, SLC25A51,
NDUFB4, INS, S100A11, MRPS27, CNOT2, NACA2, COX6C, TSPYL5, COA5, MED7, TSEN34, TOR2A, THOC6, CASC3, HAPLN2, ZC3H3, STIP1, SCG5, PRDM10, PLA2G12B, VEZF1, TPRKB, TNS3, TMEM165, NDUFA3,
PRAMEF18, IGLON5, NRBF2, USP18, PEX6, SSBP1, BEND3, CHTOP, UQCC3, UBIAD1, PTCD1, HNF1B, TNNT2, NPEPPS, SHLD2, BCL9, PNISR, PARD6B, WDR26, SCYL1, SNRNP48, NDUFA13, OR4C46, MRPL11, RAB6A,
C19orf25, ATXN7L3, RANBP1, KRTAP5-3, EXOC8, BMP8B, PRUNE1, CAD, UBE2H, GART, IMPDH2, TSC22D2, TRUB2, COX11, AKIRIN1, EIF3L, RPRD1B, CTDNEP1, ICE2, CDC25A, POTEH, FIS1, COQ2

Gene list: ICC10-8
